GeneRIF Biological Term Annotations
Organism: Homo sapiens
Source: Harmonizome
Statements describing functions of genes distilled from biomedical publications

## oligohydramnios
A placenta disease that is characterized by a deficiency of amniotic fluid sometimes resulting in an embryonic defect through adherence between embryo and amnion. (Human Disease Ontology, DOID_12215)
Genes: AQP1, AQP3, EDN1, HLA-G, NPPB

## mir200a200b429
Genes: FN1, MIR200A, MIR200B, MIR200C

## pck1with
Genes: PCK1, PPARG, SOS2

## choroideremia
OMIM mapping confirmed by DO. [SN]. (Human Disease Ontology, DOID_9821)
Genes: ABCA4, CHM, CNGB3, NMNAT1, RP1, USH2A

## p41associated
Genes: CPAP, PLK2

## gyral
Genes: ADGRG1, CYP1B1, PAFAH1B1, VLDLR

## epilepsia
Genes: MT-CO1, MT-ND3

## p300gata4
Genes: CDK9, EP300, GATA4

## anth
Genes: SNAP91, VAMP2

## lnx2
ligand of numb-protein X 2.  (NCBI Entrez Gene Database, 222484)
Genes: CD8A, LNX1, LNX2

## mir04903p
Genes: MIR490, PAPPA

## breech
Genes: CGA, PAPPA

## tom20
Genes: TOMM20, TOMM22, TOMM34, TOMM70

## tetra
Genes: APC, TLR4

## spasmodic
Genes: THAP1, TUBB4A

## perseverative
Genes: ARVCF, COMT, DRD3, MTHFR, RELN

## dnajc14
DnaJ (Hsp40) homolog, subfamily C, member 14.  (NCBI Entrez Gene Database, 85406)
Genes: DNAJB1, DNAJC14

## asplenia
Absence (aplasia) of the spleen. (Human Phenotype Ontology, HP_0001746)
Genes: NKX2-5, ZEB2

## xanthomatosis
A lipid storage disease that is characterized by the desposition of yellowish cholesterol-rich material in tendons or other body parts. (Human Disease Ontology, DOID_3345)
Genes: CYP27A1, NR1H4

## pakt1
Genes: AKT1, MTOR, PTEN, SKP2

## dentatorubral
Genes: ATN1, SOD1

## folliculin
Genes: FLCN, FNIP2, MTOR, PKP4

## acanthoma
Genes: FGF7, FGFR2

## vestibulitis
Genes: ESR1, IL1B, MBL2, NLRP3

## gaf
Genes: PDE10A, PDE11A, PDE2A, PDE5A

## trichoplein
Genes: KRT18, KRT8, NIN, ODF2, TCHP

## sdf
Genes: HPRT1, PTGS2

## mir1393p
Genes: MIR133A1, MIR139, MIR142, MIR335, MIR675

## pict1
Genes: NOP53, NF2, PTEN, RPL11, TP53

## pxd101
Genes: CDKN1A, CDKN1B

